GO term: prospore septin ring
Species: Nakaseomyces glabratus CBS 138
Database: Gene Ontology annotations
Description: A tight ring-shaped structure that forms in the division plane at the site of cytokinesis in a prospore; composed of septins as well as septin-associated proteins.
Identifier: GO:0032169
Parent terms: is a septin ring; is a cleavage apparatus septin structure; part of ascospore-type prospore
Aspect: cellular component
Evidence codes: IEA electronic annotation

Genes annotated directly (1):
- CAGL0G06754g: located in, IEA
